# Decreased Respiratory Quotient (MP:0010379)

Organism: Mus musculus
Source: Enrichr library KOMP2 Mouse Phenotypes 2022
Set type: genes associated with a phenotype
Resource: https://www.mousephenotype.org/

Genes (31):
- Adprm (ADP-ribose/CDP-alcohol diphosphatase, manganese dependent)
- Ap4e1 (adaptor-related protein complex AP-4, epsilon 1)
- Arhgap24 (Rho GTPase activating protein 24)
- Bach2 (BTB and CNC homology, basic leucine zipper transcription factor 2)
- Bbip1 (BBSome interacting protein 1)
- Bbs5 (Bardet-Biedl syndrome 5)
- Bcdin3d (BCDIN3 domain containing)
- Bscl2 (BSCL2 lipid droplet biogenesis associated, seipin)
- Cdkl5 (cyclin dependent kinase like 5)
- Cystm1 (cysteine-rich transmembrane module containing 1)
- Gad2 (glutamic acid decarboxylase 2)
- Gatm (glycine amidinotransferase (L-arginine:glycine amidinotransferase))
- Gnao1 (guanine nucleotide binding protein, alpha O)
- Hoxa2 (homeobox A2)
- Itgb6 (integrin beta 6)
- Klhl29 (kelch-like 29)
- Lratd2 (LRAT domain containing 2)
- Mamld1 (mastermind-like domain containing 1)
- Phgdh (3-phosphoglycerate dehydrogenase)
- Prdm14 (PR domain containing 14)
- Prss48 (serine protease 48)
- Sez6l (seizure related 6 homolog like)
- Slc24a3 (solute carrier family 24 (sodium/potassium/calcium exchanger), member 3)
- Spop (speckle-type BTB/POZ protein)
- Strbp (spermatid perinuclear RNA binding protein)
- Tanc2 (tetratricopeptide repeat, ankyrin repeat and coiled-coil containing 2)
- Tent5a (terminal nucleotidyltransferase 5A)
- Ube3a (ubiquitin protein ligase E3A)
- Ube3c (ubiquitin protein ligase E3C)
- Wsb2 (WD repeat and SOCS box-containing 2)
- Zscan21 (zinc finger and SCAN domain containing 21)
